chaperonin-containing T-complex
Macaca mulatta, Gene Ontology annotations

A multisubunit ring-shaped complex that mediates protein folding in the cytosol without a cofactor.

Identifier: GO:0005832
Synonyms: CCT particle; TriC
Parent terms: is a protein folding chaperone complex; part of cytosol
Aspect: cellular component
Evidence codes: IBA biological aspect of ancestor; IEA electronic annotation

Genes annotated directly (4):
- CCT8 (chaperonin containing TCP1 subunit 8): part of, IEA; IBA
- CCT3 (chaperonin containing TCP1 subunit 3): part of, IEA; IBA
- CCT4 (chaperonin containing TCP1 subunit 4): part of, IEA; IBA
- CCT8L2 (chaperonin containing TCP1 subunit 8 like 2): part of, IBA

Genes annotated directly: part of, IBA; IEA (6):
CCT2 CCT5 CCT6A CCT6B CCT7 TCP1
